# DNA-templated transcription termination (GO:0006353)

Organism: Mus musculus
Source: miEAA, GO Annotations indirect mature

microRNAs (3):
mmu-miR-126a-5p, mmu-miR-15a-5p, mmu-miR-425-5p
